# signaling

Organism: Mus musculus
Source: Gene Ontology annotations
Aspect: biological process
Further genes annotated only to more specific terms: 5997
Evidence codes: IBA biological aspect of ancestor; IEA electronic annotation; IMP mutant phenotype; ISO sequence orthology; ISS sequence or structural similarity

The entirety of a process in which information is transmitted within a biological system. This process begins with an active signal and ends when a cellular response has been triggered.

Genes annotated directly (7):
- Ang (angiogenin, ribonuclease, RNase A family, 5): involved in, ISS; ISO
- Appl2 (adaptor protein, phosphotyrosine interaction, PH domain and leucine zipper containing 2): involved in, IBA
- Cldn17 (claudin 17): acts upstream of or within, IMP PMID:35681477
- Ccl3 (C-C motif chemokine ligand 3): involved in, ISS
- Cdcp1 (CUB domain containing protein 1): acts upstream of or within, IMP PMID:33574034
- Appl1 (adaptor protein, phosphotyrosine interaction, PH domain and leucine zipper containing 1): involved in, IBA
- Tgfb2 (transforming growth factor, beta 2): involved in, ISS; IEA; ISO

Genes annotated directly: involved in, IEA (24):
- Efna2 (ephrin A2)
- Nos1 (nitric oxide synthase 1, neuronal)
- Efna5 (ephrin A5)
- Grm8 (glutamate receptor, metabotropic 8)
- Cacna1c (calcium channel, voltage-dependent, L type, alpha 1C subunit)
- Grm6 (glutamate receptor, metabotropic 6)
- Acvr2b (activin receptor IIB)
- Dlgap2 (DLG associated protein 2)
- Ghrl (ghrelin)
- Rab11fip2 (RAB11 family interacting protein 2 (class I))
- Ccr5 (C-C motif chemokine receptor 5)
- Grm7 (glutamate receptor, metabotropic 7)
- Ptchd1 (patched domain containing 1)
- Gpr176 (G protein-coupled receptor 176)
- Pdgfb (platelet derived growth factor subunit B)
- Dlgap1 (DLG associated protein 1)
- Dlgap5 (DLG associated protein 5)
- Dlgap4 (DLG associated protein 4)
- Efna4 (ephrin A4)
- Fshb (follicle stimulating hormone beta)
- Dlgap3 (DLG associated protein 3)
- Acvr2a (activin receptor IIA)
- Tspan32 (tetraspanin 32)
- Grm4 (glutamate receptor, metabotropic 4)

Genes annotated directly: involved in, ISO (5):
Ang5, Ang3, Ang6, Ang4, Ang2

Identifier: GO:0023052
Synonyms: biological signaling; signaling process; signalling
Parent terms: is a regulation of biological process
Child terms with annotated genes: signal transduction (5746); cell-cell signaling (690); extracellular matrix-cell signaling (6)
